GO term: peptidyl-cysteine S-nitrosylation
Species: Homo sapiens
Database: Gene Ontology annotations
Description: The covalent addition of a nitric oxide (NO) group to the sulphur (S) atom of a cysteine residue in a protein, to form peptidyl-S-nitrosyl-L-cysteine.
Identifier: GO:0018119
Synonyms: protein S-nitrosylation; S-nitrosylation
Parent terms: is a protein nitrosylation
Child terms with annotated genes: peptidyl-cysteine S-trans-nitrosylation (2)
Aspect: biological process
Evidence codes: IMP mutant phenotype; ISS sequence or structural similarity

Genes annotated directly (2):
- NOS2 (nitric oxide synthase 2): involved in, ISS
- S100A8 (S100 calcium binding protein A8): involved in, IMP PMID:25417112

Further genes annotated to more specific terms (2):
GAPDH, S100A9
